# positive regulation of chondrocyte proliferation

Organism: Homo sapiens
Source: Gene Ontology annotations
Aspect: biological process
Evidence codes: IDA direct assay; IEA electronic annotation; IMP mutant phenotype; ISS sequence or structural similarity

Any process that increases the frequency, rate or extent of the multiplication or reproduction of chondrocytes by cell division, resulting in the expansion of their population. A chondrocyte is a polymorphic cell that forms cartilage.

Genes annotated directly (4):
- LTF (lactotransferrin): involved in, IDA PMID:15166119
- SIX2 (SIX homeobox 2): involved in, ISS; IEA
- SIRT6 (sirtuin 6): involved in, IMP PMID:25819580
- SOX9 (SRY-box transcription factor 9): involved in, IDA PMID:29503843

Identifier: GO:1902732
Synonyms: positive regulation of cartilage cell proliferation; positive regulation of chondrocyte cell proliferation; up regulation of cartilage cell proliferation; up regulation of chondrocyte cell proliferation; up regulation of chondrocyte proliferation; up-regulation of cartilage cell proliferation
Parent terms: is a positive regulation of cell population proliferation
Regulates: positively regulates chondrocyte proliferation
